Organism: Mus musculus
Source: Gene Ontology annotations
Aspect: biological process
Evidence codes: IBA biological aspect of ancestor; IDA direct assay; IEA electronic annotation; IMP mutant phenotype; ISO sequence orthology

Genes annotated directly (9):
- Muc2 (mucin 2): involved in, IDA (part of maintenance of gastrointestinal epithelium) PMID:35337837; ISO
- Enpp1 (ectonucleotide pyrophosphatase/phosphodiesterase 1): involved in, IMP (part of sensory perception of sound; occurs in goblet cell) PMID:27959908
- Agr2 (anterior gradient 2): acts upstream of or within, IMP (occurs in intestine; has input Muc2) PMID:19359471 | involved in, IMP PMID:19359471
- Fosl2 (fos-like antigen 2): acts upstream of or within, IDA PMID:30233597
- Vamp8 (vesicle-associated membrane protein 8): involved in, IMP (occurs in club cell) PMID:22144578; IBA; ISO
- Traf3ip2 (TRAF3 interacting protein 2): involved in, IMP PMID:19155511
- Scnn1b (sodium channel, nonvoltage-gated 1 beta): acts upstream of or within, IDA (part of lung alveolus development) PMID:22419116
- Ano1 (anoctamin 1, calcium activated chloride channel): involved in, IMP PMID:30586313; IEA; ISO
- Htr4 (5 hydroxytryptamine (serotonin) receptor 4): acts upstream of or within, ISO | involved in, IDA (part of maintenance of gastrointestinal epithelium) PMID:33299969

GO term: mucus secretion
The regulated release of mucus by the mucosa. Mucus is a viscous slimy secretion consisting of mucins and various inorganic salts dissolved in water, with suspended epithelial cells and leukocytes. The mucosa, or mucous membrane, is the membrane covered with epithelium that lines the tubular organs of the body. Mucins are carbohydrate-rich glycoproteins that have a lubricating and protective function.
Identifier: GO:0070254
Synonyms: mucus production
Parent terms: is a body fluid secretion; is a secretion by tissue
